Set: core promoter sequence-specific DNA binding (GO:0001046)
Species: Caenorhabditis elegans
Database: WormEnrichr library Coexpression Predicted GO Molecular Function 2018
Set type: genes predicted for the term from their co-expression with genes already linked to it

Genes (56):
- aap-1 (SH2 domain-containing protein)
- act-2 (Actin-2)
- ani-1 (Anillin-like protein 1)
- aph-1 (Gamma-secretase subunit aph-1)
- ari-1.4 (Ariadne domain-containing protein;RBR-type E3 ubiquitin transferase)
- bath-42 (BTB and MATH domain-containing protein 42)
- brc-1 (Breast cancer type 1 susceptibility protein homolog;RING-type E3 ubiquitin transferase BRCA1)
- C01G5.5 (NADP-dependent oxidoreductase domain-containing protein)
- cdk-1 (Cyclin-dependent kinase 1)
- cdl-1 (Histone RNA hairpin-binding protein)
- ced-4 (Cell death protein 4)
- cic-1 (Cyclin-C)
- cyk-4 (Rac GTPase-activating protein 1)
- dpff-1 (Zinc finger protein dpff-1)
- drsh-1 (Ribonuclease 3)
- dscc-1 (Sister chromatid cohesion protein DCC1)
- F40F8.11 (NADAR domain-containing protein)
- fbxl-2 (F-box domain-containing protein)
- fsn-1 (F-box/SPRY domain-containing protein 1)
- gld-3 (Defective in germ line development protein 3)
- icp-1 (Inner centromere protein ARK-binding domain-containing protein)
- lag-1 (Suppressor of hairless protein homolog)
- lem-3 (Ankyrin repeat and LEM domain-containing protein 1 homolog)
- let-49 (Mediator of RNA polymerase II transcription subunit 7)
- lsy-12 (Histone acetyltransferase lsy-12)
- mes-4 (Histone-lysine N-methyltransferase mes-4)
- mex-6 (Zinc finger protein mex-6)
- nfyc-1 (Nuclear transcription factor Y subunit nfyc-1)
- orc-1 (Origin recognition complex subunit 1)
- pafo-1 (RNA polymerase II-associated factor 1 homolog)
- panl-3 (PAN2-PAN3 deadenylation complex subunit PAN3)
- pig-1 (Maternal embryonic leucine zipper kinase)
- plk-1 (Serine/threonine-protein kinase plk-1)
- pri-1 (DNA primase small subunit)
- pri-2 (DNA primase large subunit)
- puf-6 (Pumilio domain-containing protein 6)
- puf-7 (Pumilio domain-containing protein 7)
- R05D3.8 (Putative RNA-binding protein R05D3.8)
- rad-51 (DNA repair protein RAD51 homolog)
- rcor-1 (REST corepressor rcor-1)
- rfc-3 (Replication factor C subunit 3)
- ruvb-1 (RuvB-like 1)
- scc-1 (Sister chromatid cohesion protein 1)
- spd-2 (Spindle-defective protein 2)
- ssup-72 (RNA polymerase II subunit A C-terminal domain phosphatase ssup-72)
- swd-2.2 (WD_REPEATS_REGION domain-containing protein)
- swsn-2.2 (SWI/SNF chromatin-remodeling accessory subunit 2)
- T07F8.4 (ELM2 domain-containing protein)
- T12C9.7 (CYCLIN domain-containing protein;Cyclin-like domain-containing protein)
- tpxl-1 (TPX2 domain-containing protein)
- tsp-12 (Tetraspanin-12)
- wee-1.3 (Membrane-associated tyrosine- and threonine-specific cdc2-inhibitory kinase wee-1.3)
- zen-4 (Kinesin-like protein)
- zhit-1 (HIT-type domain-containing protein)
- zipt-3 (Zinc/iron permease)
- ztf-3 (C2H2-type domain-containing protein)
